Disease: Metabolic Diseases
Species: Homo sapiens
Database: DisGeNET, curated associations
UMLS: C0025517
Class: Disease or Syndrome

Associated genes (10):
- CRP (C-reactive protein): score 0.40; CTD; 1 papers
- PPARG (peroxisome proliferator activated receptor gamma): score 0.40; CTD; 1 papers
- PON1 (paraoxonase 1): score 0.36; CTD; 1 papers
- AHR (aryl hydrocarbon receptor): score 0.35; CTD; 1 papers
- ESRRA (estrogen related receptor alpha): score 0.34; CTD; 1 papers
- ETFDH (electron transfer flavoprotein dehydrogenase): score 0.32; CTD; 1 papers
- INS (insulin): score 0.31; CTD; 1 papers
- DSG1 (desmoglein 1): score 0.30; CTD; 1 papers
- HTR2A (5-hydroxytryptamine receptor 2A): score 0.30; CTD; 1 papers
- UPB1 (beta-ureidopropionase 1): score 0.30; CTD; 1 papers
